venous endothelial cell differentiation
Mus musculus, Gene Ontology annotations

The process in which a relatively unspecialized endothelial cell acquires specialized features of a venous endothelial cell, a thin flattened cell that lines the inside surfaces of veins.

Identifier: GO:0060843
Parent terms: is a blood vessel endothelial cell differentiation
Aspect: biological process
Evidence codes: IMP mutant phenotype

Genes annotated directly (1):
- Notch1 (notch 1): involved in, IMP PMID:20890042
